# Jensen COMPARTMENTS

Organism: Homo sapiens
Source: Enrichr library Enrichr Libraries Most Popular Genes
Set type: genes that appear most often in gene set libraries or data types
Resource: http://amp.pharm.mssm.edu/Enrichr

Genes (102):
SIRT2, RAB5A, DECR1, SRC, GJA1, APEX1, EGFR, ANXA1, CTSB, CANX, TGFB1, GRIA1, APP, SEPTIN2, RAC1, APOE, APOB, SRI, TP53, CD40LG, ITGA2, BCL2L1, RAB11A, PRDM10, PTPA,
MGAM, CD74, XK, HSP90AA1, MAPK1, DNM2, CAT, RAD51, CALM3, LAMP1, ACE, NOTCH1, CD4, HSPD1, CD44, HSPA4, CDH1, ITGB1, VEGFA, MT-CYB, ERBB2, PLK1, TYRP1, SYP, CALR,
CDK1, GLI3, VDAC1, MMP9, F2, PSEN1, CAV1, RHOA, TOP1, CALM1, INS, MTOR, SAMHD1, AKT1, TF, CD79A, BMPR2, RAB8A, EZR, TLR4, STX3, RAB7A, IGF2R, LRRK2, WDTC1,
DLG4, IL10, MAPK3, DAG1, CASP3, IGF1, B2M, DTNBP1, TNF, IL1B, ALB, SEPTIN7, STAT3, VAMP7, EGF, CLTC, VTI1B, SOD1, CTNNB1, CALM2, MYC, IL6, GAPDH, FMR1, CD8A,
TFRC, CDC42
